Phenotype: absent palate bones
Species: Mus musculus
Database: Mouse Genome Informatics, Mammalian Phenotype annotations of single-gene genotypes
Description: absence of both the maxillary and palatine shelves that comprise the bones of the hard palate
Identifier: MP:0031458
Synonyms: absent palatal bones
Parent terms: is a abnormal palate bone morphology

Genes whose perturbation gives this phenotype (1):
- Nedd4 (neural precursor cell expressed, developmentally down-regulated 4): Nedd4<Gt(XA209)Byg>/Nedd4<Gt(XA209)Byg> PMID:24080509
